C11orf57
Homo sapiens, miEAA, miRTarBase mature

microRNAs (75):
hsa-let-7a-5p hsa-let-7b-5p hsa-let-7c-5p hsa-let-7d-5p hsa-let-7e-5p hsa-let-7f-5p hsa-let-7g-5p hsa-let-7i-5p hsa-miR-1236-3p hsa-miR-1275 hsa-miR-1303 hsa-miR-130a-3p hsa-miR-130b-3p hsa-miR-135b-3p hsa-miR-1468-3p hsa-miR-154-5p hsa-miR-196a-5p hsa-miR-196b-5p hsa-miR-199a-3p hsa-miR-199b-3p hsa-miR-19a-3p hsa-miR-19b-3p hsa-miR-2052 hsa-miR-216a-5p hsa-miR-216b-5p
hsa-miR-222-3p hsa-miR-301a-3p hsa-miR-301b-3p hsa-miR-302f hsa-miR-3129-5p hsa-miR-329-5p hsa-miR-3613-3p hsa-miR-3666 hsa-miR-4295 hsa-miR-4435 hsa-miR-4450 hsa-miR-4458 hsa-miR-4464 hsa-miR-4500 hsa-miR-4525 hsa-miR-454-3p hsa-miR-4665-5p hsa-miR-4671-3p hsa-miR-4723-5p hsa-miR-4748 hsa-miR-497-3p hsa-miR-5010-5p hsa-miR-508-3p hsa-miR-510-3p hsa-miR-518a-5p
hsa-miR-527 hsa-miR-548aa hsa-miR-548ac hsa-miR-548aj-5p hsa-miR-548ap-3p hsa-miR-548aw hsa-miR-548bb-3p hsa-miR-548d-3p hsa-miR-548f-5p hsa-miR-548g-5p hsa-miR-548h-3p hsa-miR-548t-3p hsa-miR-548x-5p hsa-miR-548z hsa-miR-5692a hsa-miR-5698 hsa-miR-615-3p hsa-miR-625-5p hsa-miR-6509-5p hsa-miR-6515-3p hsa-miR-6776-3p hsa-miR-6870-5p hsa-miR-7111-5p hsa-miR-92a-3p hsa-miR-98-5p
